# T cell chemotaxis

Organism: Macaca mulatta
Source: Gene Ontology annotations
Aspect: biological process
Evidence codes: IBA biological aspect of ancestor; IEA electronic annotation; ISS sequence or structural similarity

The directed movement of a T cell in response to an external stimulus. A T cell is a type of lymphocyte whose defining characteristic is the expression of a T cell receptor complex.

Genes annotated directly (2):
- CCL3 (chemokine (C-C motif) ligand 3): involved in, ISS
- CXCL16 (C-X-C motif chemokine ligand 16): involved in, IBA

Genes annotated directly: involved in, IEA (6):
- CCL26 (C-C motif chemokine ligand 26)
- PLEC (plectin)
- CXCL11 (C-X-C motif chemokine ligand 11)
- GPR183 (G protein-coupled receptor 183)
- SLC12A2 (solute carrier family 12 member 2)
- CXCL10 (C-X-C motif chemokine ligand 10)

Further genes annotated to more specific terms (1):
CCR2

Identifier: GO:0010818
Synonyms: T-cell chemotaxis
Parent terms: is a lymphocyte chemotaxis; is a T cell migration
Child terms with annotated genes: T-helper 17 cell chemotaxis (1)
